Organism: Homo sapiens
Source: Enrichr library DepMap WG CRISPR Screens Broad CellLines 2019
Set type: genes whose CRISPR knockout reduces the fitness of a cancer cell line
Resource: https://depmap.org/

Genes (367):
A4GALT ABCG1 ACLY ACOT12 ACTR3 ADAT3 ADI1 ADNP ADORA3 AGRN AKAP7 ANKRD34A ANKRD54 ANTKMT ARF6 ARHGAP11B ARID2 ARL5C ARMC6 ARMC9 ASF1B ATP1B3 ATXN7L3 B3GNT3 B4GALT1
B4GALT3 BAK1 BBIP1 BCDIN3D BCL6 BRD2 BRD8 BRINP2 C10orf95 C16orf86 CABP2 CAPN9 CARM1 CARS2 CASS4 CBFB CCDC24 CCDC83 CCDC85B CCNL2 CCNT1 CD320 CD68 CD79A CD79B
CDH1 CDK2AP2 CDK4 CEACAM6 CERS2 CHKA CHRND CHTOP CKAP2L CLK2 CMIP CMTM6 CNOT10 CNOT11 COA5 COP1 COQ3 COX10 COX20 COX6A1 CRP CSDE1 CSPG4 CTAGE9 CUL9
CYB561 CYB561A3 CYB5B CYFIP1 DACT3 DCAF6 DDN DENND4A DERL2 DHRS4 DNAJB6 DNMT1 DPF2 DUOX2 EBF1 EED EFR3A EIF2AK3 EIF4E2 ELOF1 ELOVL1 ELP4 EMC2 EP300 EPB42
EPC1 ESPN FAM167B FAR1 FDX2 FGF6 FIBP FLII FLNB FLVCR1 FOLH1 FOXM1 FPGS GABPB2 GALNT12 GATAD2A GATC GFPT1 GIGYF1 GIPC3 GIPR GMEB1 GNAI2 GOT2 GP1BB
GPX2 GRK7 GSTM3 GSTM4 GTF2H5 H2AC14 HAPLN4 HDAC1 HDAC7 HES1 HES7 HMBS HMGCL HMGN1 HNRNPA1L2 HNRNPCL1 HOXA13 HSDL1 HYI ICAM4 IFT57 IKZF3 IL24 ILK INTS12
IPPK IRF4 JTB KCNJ4 KCNK12 KCTD10 KDSR KIAA1143 KLHDC1 KLK5 KMT2D KRAS KREMEN2 KRT17 KRT31 KRTAP5-9 LAMC2 LCE1E LCMT1 LCP1 LETM2 LIG3 LIN52 LIN54 LMBR1L
LRP8 LRRC75B LRRC8B LSM10 LTB4R2 LTBP3 LYRM2 M1AP MARCHF5 MBD6 MBNL1 MCAT MED23 MEF2B MEMO1 MEN1 METTL23 MEX3A MGAT1 MICOS13 MIEN1 MIER3 MIMS1 MRPS15 MT2A
MTERF4 MTRNR2L1 MYBPC1 NAGLU NCAN NCKAP1L NCLN NCOA5 NDUFB7 NEFM NFE2 NFE2L2 NGRN NISCH NSD1 OR4M1 OR4N2 OR4N4 OR7G2 OXSM P4HTM PACS1 PAGR1 PAICS PAX5
PCNX3 PCOLCE PDSS2 PDZK1IP1 PEX1 PEX7 PFDN4 PHF7 PIDD1 PIEZO1 PKN3 PLD1 PLEKHM1 PLOD3 PLSCR2 PMM2 POLR1G POMT1 POTEH POU2AF1 PPL PPP2R2A PPP6R3 PRCC PRPF39
PRUNE1 PSD4 PSPC1 PYHIN1 RAB10 RAB21 RABAC1 RABL2B RBM23 RBM5 REXO2 RFFL RFX2 RHEB RHOA RIF1 RNASEH1 RNF41 RPE65 RPIA RPL22 RPP25L RPUSD2 RPUSD4 RRAGC
SAMD4B SAP130 SCLY SCNN1A SDHAF1 SELENOI SENP1 SH3BP1 SH3GL1 SHE SLC1A5 SLC20A1 SLC25A1 SLC26A5 SLC2A10 SLC34A1 SLC3A2 SLC43A3 SLC4A7 SLC68A1 SLC6A1 SLC7A1 SLC9A3 SMARCA5 SMG8
SMIM1 SNX32 SOX15 SP1 SRD5A3 SREBF1 SRXN1 STMN3 SUCLG1 SUCO SUDS3 SUGP2 SUPT7L SUZ12 SYNPO2L SYT15 SYT7 SYVN1 TAF13 TAF3 TAF4 TBC1D14 TBL1XR1 TBP TECR
TEPSIN THBD TMC2 TMEM132D TMEM167A TMEM230 TMEM39B TMEM80 TP53 TPH2 TPM4 TRIT1 TRNP1 TSC22D2 TSPAN18 UBAP2L UBE2C UBE2G2 UBE2J2 UBXN6 UCHL5 UCN UGP2 ULBP2 UMPS
UNC5B VPS26A VTCN1 WBP1L WDR86 XYLT2 YBX2 YPEL3 ZC3H11A ZFAND5 ZNF593 ZNF619 ZNF696 ZNF714 ZNRD2 ZPBP2 ZSWIM7

Set: BL-70
